Organism: Caenorhabditis elegans
Source: Gene Ontology annotations
Aspect: biological process
Evidence codes: IEA electronic annotation

Genes annotated directly (1):
- ndk-1 (Nucleoside diphosphate kinase): involved in, IEA

GO term: UTP biosynthetic process
The chemical reactions and pathways resulting in the formation of UTP, uridine (5'-)triphosphate.
Identifier: GO:0006228
Synonyms: UTP anabolism; UTP biosynthesis; UTP formation; UTP synthesis
Parent terms: is a nucleoside triphosphate biosynthetic process; is a pyrimidine ribonucleoside triphosphate biosynthetic process; is a pyrimidine ribonucleotide biosynthetic process; is a UTP metabolic process
